Organism: Rattus norvegicus
Source: Gene Ontology annotations
Aspect: biological process
Evidence codes: IDA direct assay; IEA electronic annotation; IEP expression pattern

Genes annotated directly (6):
- Dnm1l (dynamin 1-like): involved in, IEP PMID:24637344
- Mfn1 (mitofusin 1): involved in, IEP PMID:24637344; IEA
- Gatm (glycine amidinotransferase): involved in, IDA PMID:15600250
- Fis1 (fission, mitochondrial 1): involved in, IEP PMID:24637344
- Mfn2 (mitofusin 2): involved in, IEP PMID:24637344; IEA
- Nqo1 (NAD(P)H quinone dehydrogenase 1): involved in, IEP PMID:31399183

Further genes annotated to more specific terms (12):
Abcb1a Axin1 Gstm2 Higd2a Il6 Ip6k2 Lgals3 Msh2 Pdgfb Pten Tnf Wnt5a

GO term: response to flavonoid
Any process that results in a change in state or activity of a cell or an organism (in terms of movement, secretion, enzyme production, gene expression, etc.) as a result of a flavonoid stimulus.
Identifier: GO:1905395
Parent terms: is a response to oxygen-containing compound
Child terms with annotated genes: response to catechin (1); response to quercetin (10); cellular response to flavonoid (1)
